Organism: Danio rerio
Source: Alliance of Genome Resources disease annotations
Evidence codes: IEA electronic annotation

Associated genes (1):
- iqsec2b (IQ motif and Sec7 domain ArfGEF 2b): implicated via orthology, IEA based on IQSEC2 (Hsa)

Disease: X-linked neurodevelopmental disorder with poor or absent speech and behavioral abnormalities
A syndromic X-linked intellectual disability characterized by global developmental delay apparent from infancy, hypotonia with delayed walking or inability to walk, severe-to-profound intellectual disability with poor or absent speech, and early-onset epilepsy that has material basis in hemizygous or heterozygous mutation in the IQSEC2 gene on chromosome Xp11. Females may be less severely affected than males.
Identifier: DOID:0070698
Synonyms: NEDXSB
Parent terms: is a syndromic X-linked intellectual disability; is a X-linked dominant disease
